# double-strand break repair (GO:0006302)

Organism: Caenorhabditis elegans
Source: WormEnrichr library GO Biological Process 2018
Set type: genes annotated to a Gene Ontology biological process

Genes (29):
brc-1, brc-2, cku-70, cku-80, coh-1, com-1, gen-1, him-6, hus-1, K02F3.12, lig-4, mre-11, mrt-1, msh-2, nse-1, pola-1, pot-2, rcq-5, rec-8, rpa-1, scc-1, scc-2, sws-1, tdpo-1, tdpt-1,
wrn-1, xpf-1, xpg-1, ztf-8
